Organism: Mus musculus
Source: Gene Ontology annotations
Aspect: biological process
Evidence codes: IEA electronic annotation; IGI genetic interaction; IMP mutant phenotype; ISO sequence orthology

Genes annotated directly (5):
- Syvn1 (synovial apoptosis inhibitor 1, synoviolin): acts upstream of or within, ISO
- Il33 (interleukin 33): involved in, IGI with Apoe PMID:18268038
- Havcr2 (hepatitis A virus cellular receptor 2): involved in, IMP PMID:14556006; IEA; ISO
- Zdhhc9 (zinc finger, DHHC domain containing 9): acts upstream of or within, ISO
- Il1rl1 (interleukin 1 receptor-like 1): involved in, IGI with Apoe PMID:18268038

Further genes annotated to more specific terms (4):
Ascl2, Il4ra, Jak3, Tnfsf4

GO term: negative regulation of T-helper 1 type immune response
Any process that stops, prevents, or reduces the frequency, rate, or extent of a T-helper 1 type immune response.
Identifier: GO:0002826
Synonyms: down regulation of T-helper 1 type immune response; down-regulation of T-helper 1 type immune response; downregulation of T-helper 1 type immune response
Parent terms: is a negative regulation of adaptive immune response based on somatic recombination of immune receptors built from immunoglobulin superfamily domains; is a regulation of T-helper 1 type immune response
Regulates: negatively regulates T-helper 1 type immune response
Child terms with annotated genes: negative regulation of T-helper 1 cell differentiation (4)
